Gene list: regulation of leukocyte mediated cytotoxicity
Species: Homo sapiens
Database: Harmonizome dataset GO Biological Process Annotations 2025
Description: Any process that modulates the frequency, rate, or extent of leukocyte mediated cytotoxicity. (Gene Ontology, GO_0001910)
Link: http://amigo.geneontology.org/amigo/term/GO:0001910
Set type: biological process
Association: gene-biological process associations from curated gene annotations
Measurement: association by literature curation

Genes (10):
- PIK3R6 (phosphoinositide-3-kinase regulatory subunit 6)
- KLRB1 (killer cell lectin like receptor B1)
- NCR1 (natural cytotoxicity triggering receptor 1)
- ICAM1 (intercellular adhesion molecule 1)
- RIPK3 (receptor interacting serine/threonine kinase 3)
- AGER (advanced glycosylation end-product specific receptor)
- NANOS2 (nanos C2HC-type zinc finger 2)
- DNASE1L3 (deoxyribonuclease 1L3)
- LEP (leptin)
- DNASE1 (deoxyribonuclease 1)
